Organism: Mus musculus
Source: Gene Ontology annotations
Aspect: biological process
Evidence codes: IGI genetic interaction

Genes annotated directly (1):
- Ripk3 (receptor-interacting serine-threonine kinase 3): involved in, IGI with Fadd PMID:21876153

Further genes annotated to more specific terms (7):
Fadd, Cd47, Tnfrsf4, Tnfsf4, Gpam, Tgfb2, Tsc22d3

GO term: regulation of activation-induced cell death of T cells
Any process that modulates the occurrence or rate of activation-induced cell death of T cells.
Identifier: GO:0070235
Synonyms: regulation of activation-induced cell death of T lymphocytes; regulation of activation-induced cell death of T-cells; regulation of activation-induced cell death of T-lymphocytes
Parent terms: is a regulation of immune system process; is a regulation of T cell apoptotic process
Regulates: regulates activation-induced cell death of T cells
Child terms with annotated genes: negative regulation of activation-induced cell death of T cells (5); positive regulation of activation-induced cell death of T cells (2)
